Breast HCC-202 PDB:200003 HCC202 R1-1
Homo sapiens, Enrichr library ProteomicsDB 2020

Set type: proteins with high abundance in a cell line or tissue by mass spectrometry
Resource: https://www.proteomicsdb.org/

Genes (451):
ABCC3, ABCG1, ABCG2, ABHD11, ABHD14B, ABHD4, ACOT7, ACP6, ACSF2, ACTBL2, ACTR3B, ACTR6, ADAT1, ADI1, ADISSP, AHDC1, AIMP1, ALG6, ANKRD44, AP1B1, AP2A1, AP3M1, AP3S2, AP4M1, ARF1,
ARHGAP39, ARPC4, ASRGL1, ATP5F1B, ATP6V0D2, ATRIP, B4GALT4, BARD1, BCL9L, BCOR, BET1, BLVRB, BNIP1, BSDC1, C8orf82, CALML5, CARD10, CARHSP1, CASZ1, CBFA2T2, CBR4, CDIPT, CDK5, CELSR2, CERS2,
CIRBP, CLDN3, CLN3, CLNS1A, CNIH4, CNOT8, COMMD5, COPA, COPS5, CORO1B, CRAT, CRTC1, CRTC2, CRYZ, CSE1L, CSNK2B, CSPP1, CSTB, CSTF1, CYB5R1, CYC1, CYCS, CYP1B1, D2HGDH, DAP3,
DCTPP1, DCXR, DDT, DERL1, DHRS11, DHRS13, DIP2C, DOT1L, DPM1, DPP8, DUS1L, EBP, ECI1, EDC4, EEF1A2, EEF1B2, EEF1D, EEPD1, EFHD1, EIF2AK3, EIF3F, ELAVL1, ELOC, ELOVL7, EMC4,
ENSA, EPB41L5, EPC1, EPHX1, EPN3, EPPK1, ERBB2, ERGIC1, ERH, ERP29, ESPN, ETFB, EVI5, EXOC3L4, FAAH, FAAP100, FAHD2A, FANCG, FAR1, FASN, FBP1, FBXO11, FCER1G, FLAD1, FLG2,
FLOT2, FOXA1, G6PD, GAA, GALE, GALNT3, GDI1, GDI2, GET3, GGCT, GGPS1, GLRX2, GLT8D1, GNA12, GORASP1, GOSR1, GOSR2, GPRC5A, GPRC5C, GPT2, GRB7, GSPT1, GSTM3, GSTZ1, GTF2IRD1,
H1-10, HACL2, HIKESHI, HIP1R, HKDC1, HMGB3, HNRNPAB, HNRNPM, HS1BP3, HSCB, HSD17B10, HSP90AA4P, HSP90AA5P, HSP90AB1, HSP90AB2P, HSP90AB4P, HSPA8, HSPB1, HSPB8, IARS2, IBTK, IDH2, IGSF3, ILF2, IMPDH1,
IRAK1, IRF2BP1, ISOC1, ITFG1, ITGB8, ITIH2, KARS1, KDM5C, KDM6A, KIDINS220, KIF14, KIF16B, KLHDC2, KRT4, KRT79, KRT80, LARP6, LATS1, LIN7C, LLPH, LMTK2, LPIN3, LRRC59, LRRC8E, LSM3,
LYST, MACC1, MACROH2A1, MAL2, MAN1B1, MAN2B2, MANSC1, MAPK13, MAPK3, MAPT, MATN2, MB, MCCC2, MED9, MIEN1, MLXIP, MLYCD, MOCS2, MRPL12, MRPL24, MRPL4, MRPL49, MRPL51, MRPS25, MRPS7,
MUC1, MYG1, NAMPT, NARS1, NAXE, NDEL1, NDUFA8, NDUFB9, NDUFS5, NEBL, NEU1, NFATC2IP, NFU1, NFYC, NIPSNAP1, NOTCH2, NPEPPS, NQO1, NSMCE2, ODR4, OLA1, ORAI1, ORMDL3, OSTC, PABPC1,
PAK2, PARS2, PATJ, PCBD1, PDCD6, PDXK, PFDN2, PFN1, PFN2, PGP, PGRMC1, PGS1, PHC3, PHF12, PHF21A, PHF8, PHKG2, PI4KB, PICK1, PISD, PLBD2, PLEKHA6, PLXNA2, POLI, POLRMT,
POMGNT1, POP4, PPA2, PPM1L, PPP1CA, PPP1R13L, PPP1R14B, PPT1, PRDM10, PRDX1, PRDX5, PRPS2, PRSS3, PSMA5, PSMB2, PSMB3, PSMB5, PSMB6, PSMC6, PSMD5, PSME1, PSMF1, PYCR1, PYCR2, PYGM,
RAB11B, RAB14, RAB3A, RANBP10, REST, RFK, RHOC, RHOT2, RIC1, RING1, RMND1, RNF13, RNF181, RNPS1, ROMO1, RPL11, RPL12, RPL18A, RPL22, RPL23, RPL24, RPL27A, RPL37A, RPL7A, RPL9P8,
RPP25L, RPP40, RPS16, RPS2, RPS24, RPS3, RPS6KB1, RPSA, RSBN1L, RTKN, RUSC1, S100A13, S100A16, SAMM50, SCAMP1, SDC1, SDF2, SDF2L1, SDSL, SENP6, SEPHS2, SEPTIN8, SERPINB7, SF3B4, SFXN3,
SGPL1, SGSM3, SH3BP5, SIK2, SIRT5, SLC25A13, SLC25A16, SLC25A17, SLC25A24, SLC25A4, SLC25A5, SLC31A1, SLC35E1, SLC44A2, SLC5A6, SLC67A1, SLC7A2, SLC9A1, SLIRP, SNRPD1, SNRPD3, SNU13, SNX14, SPATA20, SPR,
SPTBN2, SREBF2, SRM, SRXN1, SSRP1, STARD13, STARD3, STK11IP, STRN3, STUB1, STX5, SURF1, SUSD2, SYPL1, TACO1, TARS1, TBX3, TCEA3, TCF12, TCHH, TCP11L1, TDRKH, THAP4, TIMM22, TJP3,
TM7SF2, TM9SF2, TMEM132A, TMEM205, TNRC18, TNRC6C, TOMM40L, TP53I11, TPBG, TPCN1, TPRN, TRAF4, TRAF7, TRERF1, TRIM3, TRIM33, TRIM41, TRPM7, TRPS1, TSPAN15, TSPYL2, TTC13, TTC17, TTC21B, TUBAL3,
TUBB4A, TYSND1, U2AF2, UBAC1, UBE2M, UBE2V1, UBE2V2, UBE2Z, UBQLN1, UBQLN2, UFM1, UMPS, UPF1, USP40, VPS26A, VPS39, VPS4B, WHR1, WIPI1, XRN1, YIPF3, YIPF4, ZBTB2, ZDHHC13, ZFYVE1,
ZMIZ2
